GO term: negative regulation of smooth muscle cell differentiation
Species: Bos taurus
Database: Gene Ontology annotations
Description: Any process that stops, prevents, or reduces the frequency, rate or extent of smooth muscle cell differentiation.
Identifier: GO:0051151
Synonyms: down regulation of smooth muscle cell differentiation; down-regulation of smooth muscle cell differentiation; downregulation of smooth muscle cell differentiation
Parent terms: is a negative regulation of muscle cell differentiation; is a regulation of smooth muscle cell differentiation
Regulates: negatively regulates smooth muscle cell differentiation
Child terms with annotated genes: negative regulation of vascular associated smooth muscle cell differentiation (2); negative regulation of ureter smooth muscle cell differentiation (1); negative regulation of kidney smooth muscle cell differentiation (1)
Aspect: biological process
Evidence codes: IEA electronic annotation

Genes annotated directly (2):
- EREG (epiregulin): involved in, IEA
- HEY1 (hes related family bHLH transcription factor with YRPW motif 1): involved in, IEA

Further genes annotated to more specific terms (3):
- NFATC1 (nuclear factor of activated T cells 1)
- NFATC3 (nuclear factor of activated T cells 3)
- SHH (sonic hedgehog signaling molecule)
